Gene list: HP_INAPPROPRIATE_LAUGHTER
Species: Homo sapiens
Database: MSigDB 2026.2.Hs, Human Phenotype Ontology
Description: Inappropriate laughter. Laughing that may be excessive and/or inappropriate in context (e.g., laughing at a funeral while others are crying). []
Exact source: HP:0000748

Members (36):
GATAD2B, ATP10A, DYRK1A, GABBR2, MECP2, GRIN1, OCA2, GLI3, ADSL, TBC1D2B, NOVA2, NTNG2, UNC13A, MAPT, PSEN1, TELO2, SLC9A6, TTI1, UBE3A, PIGS, PDE2A, WDR4, NTNG1, CSF1R, NOTCH3,
SLC6A17, SNRPN, ATRX, SMC1A, PGAP1, CDKL5, KICS2, MBD5, HSD17B10, GRIK2, YWHAZ
